BL2164 (AKT2)
Homo sapiens, Harmonizome dataset NURSA Protein Complexes

Set type: protein complex
Association: protein-protein complex associations by identification of protein in complex recovered using IP-MS
Measurement: protein complex by immuno-precipitation followed by mass spectrometry

Genes (57):
- HSP90AA1 (heat shock protein 90 alpha family class A member 1)
- GSTP1 (glutathione S-transferase pi 1)
- EIF3C (eukaryotic translation initiation factor 3 subunit C)
- HSPA8 (heat shock protein family A (Hsp70) member 8)
- HSPA1B (heat shock protein family A (Hsp70) member 1B)
- TUBB (tubulin beta class I)
- FHL3 (four and a half LIM domains 3)
- HSPA6 (heat shock protein family A (Hsp70) member 6)
- TUBA1C (tubulin alpha 1c)
- CCT8 (chaperonin containing TCP1 subunit 8)
- LMNA (lamin A/C)
- RARS1 (arginyl-tRNA synthetase 1)
- HSPB1 (heat shock protein family B (small) member 1)
- TUBB6 (tubulin beta 6 class V)
- ESYT1 (extended synaptotagmin 1)
- HOOK2 (hook microtubule tethering protein 2)
- VIM (vimentin)
- TUBA4A (tubulin alpha 4a)
- GALNT5 (polypeptide N-acetylgalactosaminyltransferase 5)
- CPSF7 (cleavage and polyadenylation specific factor 7)
- CTPS1 (CTP synthase 1)
- PDE7A (phosphodiesterase 7A)
- AKT1 (AKT serine/threonine kinase 1)
- ESYT2 (extended synaptotagmin 2)
- RAD51 (RAD51 recombinase)
- RUVBL2 (RuvB like AAA ATPase 2)
- HIP1R (huntingtin interacting protein 1 related)
- EEF1G (eukaryotic translation elongation factor 1 gamma)
- RMI1 (RecQ mediated genome instability 1)
- NUDT21 (nudix hydrolase 21)
- TUBB2A (tubulin beta 2A class IIa)
- EEF1A2 (eukaryotic translation elongation factor 1 alpha 2)
- AKT2 (AKT serine/threonine kinase 2)
- AKT3 (AKT serine/threonine kinase 3)
- HSPA2 (heat shock protein family A (Hsp70) member 2)
- TOP2A (DNA topoisomerase II alpha)
- FRYL (FRY like transcription coactivator)
- DIP2B (DIP2 acetate--CoA ligase B (putative))
- HSPA1L (heat shock protein family A (Hsp70) member 1 like)
- FHIP2A (FHF complex subunit HOOK interacting protein 2A)
- TUBB4B (tubulin beta 4B class IVb)
- SEPTIN8 (septin 8)
- EIF4A2 (eukaryotic translation initiation factor 4A2)
- RASAL2 (RAS protein activator like 2)
- TUBA3E (tubulin alpha 3e)
- TUBB3 (tubulin beta 3 class III)
- SEPTIN7 (septin 7)
- HSP90AB1 (heat shock protein 90 alpha family class B member 1)
- EEF1A1 (eukaryotic translation elongation factor 1 alpha 1)
- DNAH5 (dynein axonemal heavy chain 5)
- TRIM21 (tripartite motif containing 21)
- DCD (dermcidin)
- PCMT1 (protein-L-isoaspartate (D-aspartate) O-methyltransferase)
- DDX5 (DEAD-box helicase 5)
- HSPA5 (heat shock protein family A (Hsp70) member 5)
- LCN1 (lipocalin 1)
- RELA (RELA proto-oncogene, NF-kB subunit)
